Set: Vaccinia virus (strain Western Reserve / WR)
Species: Homo sapiens
Database: Enrichr library VirusMINT
Set type: human proteins that interact, or are predicted to interact, with a virus or viral protein
Resource: http://mint.bio.uniroma2.it/download.html

Genes (15):
BAD BAK1 BAX BCL2L11 BID CAPRIN1 CCL21 CCL25 CCL26 CCL28 EIF2AK2 G3BP1 HNRNPA2B1 PF4 UBE2L6
